Organism: Bos taurus
Source: Gene Ontology annotations
Aspect: cellular component
Evidence codes: IBA biological aspect of ancestor; IDA direct assay; IEA electronic annotation; ISS sequence or structural similarity

Genes annotated directly (14):
- RAB13 (RAB13, member RAS oncogene family): located in, IEA; ISS
- ATP6V1B1 (ATPase H+ transporting V1 subunit B1): located in, ISS PMID:14585495
- SLC22A1 (solute carrier family 22 member 1): located in, ISS; IEA
- MPP7 (MAGUK p55 scaffold protein 7): located in, ISS; IEA
- ACTN1 (actinin alpha 1): located in, ISS
- ANXA9 (annexin A9): located in, IEA; ISS
- MYO1A (myosin IA): located in, ISS
- ARL2 (ADP ribosylation factor like GTPase 2): located in, IDA PMID:17704193
- EPCAM (epithelial cell adhesion molecule): is active in, IBA | located in, IEA; ISS
- MTCL1 (microtubule crosslinking factor 1): is active in, IBA
- ANXA1 (annexin A1): located in, IEA; ISS
- PPP2R1A (protein phosphatase 2 scaffold subunit Aalpha): located in, ISS; IEA
- TBCD (tubulin folding cofactor D): is active in, IBA | located in, IDA PMID:17704193; IEA
- TACSTD2 (tumor associated calcium signal transducer 2): is active in, IBA

Genes annotated directly: located in, IEA (29):
- GNA12 (G protein subunit alpha 12)
- SLC16A3 (solute carrier family 16 member 3)
- VANGL1 (VANGL planar cell polarity protein 1)
- SLC26A5 (solute carrier family 26 member 5)
- NKD2 (NKD inhibitor of WNT signaling pathway 2)
- KCNB1 (potassium voltage-gated channel subfamily B member 1)
- AXIN1 (axin 1)
- CLDN3 (claudin 3)
- SLC12A2 (solute carrier family 12 member 2)
- SLC26A7 (solute carrier family 26 member 7)
- PTPRO (protein tyrosine phosphatase receptor type O)
- MARK2 (microtubule affinity regulating kinase 2)
- GJA1 (gap junction protein alpha 1)
- CLDN1 (claudin 1)
- CLDN7 (claudin 7)
- NSG1 (neuronal vesicle trafficking associated 1)
- CLDN15 (claudin 15)
- PPL (periplakin)
- MPP4 (MAGUK p55 scaffold protein 4)
- IQGAP3 (IQ motif containing GTPase activating protein 3)
- SLC30A5 (solute carrier family 30 member 5)
- IQGAP1 (IQ motif containing GTPase activating protein 1)
- DVL2 (dishevelled segment polarity protein 2)
- ANK3 (ankyrin 3)
- CDH1 (cadherin 1)
- POPDC1 (popeye domain cAMP effector 1)
- DVL1 (dishevelled segment polarity protein 1)
- VANGL2 (VANGL planar cell polarity protein 2)
- SCN5A (sodium voltage-gated channel alpha subunit 5)

GO term: lateral plasma membrane
The portion of the plasma membrane at the lateral side of the cell. In epithelial cells, lateral plasma membranes are on the sides of cells which lie at the interface of adjacent cells.
Identifier: GO:0016328
Parent terms: is a cellular anatomical structure; part of plasma membrane
